Organism: Drosophila melanogaster
Source: Alliance of Genome Resources disease annotations
Evidence codes: IEA electronic annotation

Associated genes (1):
- Prosbeta7 (Proteasome beta7 subunit): implicated via orthology, IEA based on PSMB4 (Hsa)

Disease: proteosome-associated autoinflammatory syndrome 3
An autosomal recessive syndrome with onset in early infancy. Affected individuals present with nodular dermatitis, recurrent fever, myositis, panniculitis-induced lipodystrophy, lymphadenopathy, and dysregulation of the immune response, particularly associated with abnormal type I interferon-induced gene expression patterns. (OMIM)
Identifier: DOID:0060916
Synonyms: PRAAS3; proteosome-associated autoinflammatory syndrome 3, digenic; PSMB4-RELATED CONDITION
Parent terms: is a autosomal recessive disease; is a proteasome-associated autoinflammatory syndrome; is a digenic disease
